# Disease of capillaries

Organism: Homo sapiens
Source: DisGeNET, all sources
Class: Disease or Syndrome

Score below 0.1, mostly text-mined (61):
EDN1, VEGFA, CFH, VWF, ADAMTS13, COL4A1, ACE, PON1, AGT, APOE, C4A, C4B, CRP, HIF1A, MTHFR, NOS3, C4B_2, AGTR1, APOB, C5AR1, CD40, CD40LG, CEACAM5, CETP, CSF2,
CYBA, DDIT3, DECR1, EPHB4, HMOX1, HP, IL6, INS, LAMC2, MFGE8, NEUROD1, NOTCH3, PLG, PTEN, RARRES2, SELE, SELP, SLC2A1, SMPD1, TEK, TTR, DGKE, SLIT2, ADIPOQ, PEMT,
PPARGC1A, ROBO4, IGAN1, PIEZO2, SESN2, ESAM, PPARGC1B, SLC9C1, MIR126, MIR132, HOTTIP

UMLS: C0155765
